# neuron-to-neuron signaling pathway via the chemical synapse

Organism: Rattus norvegicus
Source: Rat Genome Database Pathway Ontology annotations
Evidence codes: IEP expression pattern

A neurotransmitter-releasing pathway of neuron-to-neuron communication. It involves fusion of neurotransmitter-filled synaptic vesicles with the plasma membrane and activation of postsynaptic receptors. It also involves recycling and re-release of synaptic vesicles.

Genes annotated directly (4):
- Kcnj12 (potassium inwardly-rectifying channel, subfamily J, member 12): IEP PMID:15936845
- Kcnj14 (potassium inwardly-rectifying channel, subfamily J, member 14): IEP PMID:15936845
- Kcnj2 (potassium inwardly-rectifying channel, subfamily J, member 2): IEP PMID:15936845
- Kcnj4 (potassium inwardly-rectifying channel, subfamily J, member 4): IEP PMID:15936845

Further genes annotated to more specific terms (276):
Pla2g12b, Crebbp, Gls2, Pld1, Camk2g, Gria1, Gper1, Rps6ka2, Igf1, Epn1, Ppp2ca, Grk2, Gna11, Slc1a1, Grk6, Pla2g10, Adcy2, Musk, Dok7, Snap91, Htr7, Ppp2r1b, Eps15, Chp2, Pla2g4e,
Chrna2, Chrm2, Pla2g1b, Arrb1, Gnai1, Mapk3, Slc1a7, Htr4, Gria3, Ptpn5, Ppp3r2, Grin2d, Ppp3cc, Grm2, Cltc, Esr1, Prkca, Prkg1, Glul, Grin2b, Gng13, Chrna1, Gna13, Adcy3, Rapgef3,
Grk5, Chrna4, Gnb1, Rgs4, Grm3, Drd3, Ptk2, Gnas, Prkx, Ppp2r3a, Chrm4, Gnaz, Chrnb3, Chp1l1, Gria2, Chrna7, Grin2c, Stxbp1, Cacna1c, Grm6, Pla2g2c, Ppp1r12a, Lrp4, Ppp3r1, Prkaca,
Grin3a, Rgs9, Shank1, Ppp1cb, Ppp2r5d, Arrb2, Plcb2, Prkcg, Kcnd3, Gng7, Chat, Adrb2, Grin2a, Pla2g2d, Kcnd2, Shank3, Nos1, Itsn1, Gnaq, Calml3, Gng3, Cacna1a, Dnmbp, Sh3gl1, Prkg2,
Drd5, Agt, Adcy8, Calml5, Pla2g3, Chrna3, Rgs2, Ppp2r1a, Plcb4, Grik5, Homer2, Adcy1, Grid2, Gnai3, Adrb1, Lnpep, Gnao1, Hspa8, Ppp3cb, Gucy1b2, Ap2a1, Homer3, Drd1, Trpc1, Synj1,
Snx13, Ep300, Ap2m1, Plcb3, Rps6ka6, Camk2b, Grin3b, Slc38a1, Chp1, Chrm3, Ap2b1, Rgs7bp, Itpr3, Slc1a3, Chrng, Atf4, Dlgap1, Grik2, Pla2g4a, Cdk5, Rps6ka3, Slc38a3, Gnb4, Chrm5, Gngt1,
Sh3gl2, Chrnb4, Calm1, Dnajc6, Pla2g4b, Gnb2, Rgs6, LOC120102456, Htr6, Sh3gl3, Ppp1ca, Plcb1, Grm1, Chrne, Adcy5, Grik4, Gng4, Slc17a8, Glrb, Ppp3ca, Dlg4, Kcnj3, Nras, Grik3, Camk2d,
Rgs7, Gls, Pla2g6, Gnai2, Shank2, Pla2g4f, Dnm1, Cacna1d, Slc1a6, Gng10, Grik1, Gngt2, Gnb3, Gphn, Grm4, Mapk1, Gucy1a1, Slc17a6, Adcy4, Slc18a3, Grm7, Gng12, Gria4, Calm2, Pla2g2a,
Pld2, Pip5k1c, Glra1, Camk2a, Drd2, Rps6ka1, Map2k2, Gucy1b1, Csnk1a1, Lyn, Gng2, Gsk3b, Gng5, Rap1b, Ache, Gucy1a2, Src, Map2k1, Chrna6, Crhr1, Slc5a7, Braf, Slc1a2, Adcy6, Kras,
Kcnd1, Prkacb, Egr1, Gng11, Pla2g2f, Pla2g5, Pla2g12a, Drd4, Itpr1, Ap2a2, Homer1, Rap1a, Raf1, Slc17a7, Rapsn, Grin1, Gna14, Clta, Calm3, Gnb5, Gng8, Chrnd, Chrna9, Ppp2cb, Adcy9,
Chrnb2, Crh, Gna12, Grm5, Slc38a2, Igf1r, Ppp1r1b, Cltb, Chrnb1, Grm8, Camk4, Grk3, Dnm3, Ppp1cc, Agrn, Prkcb, Creb1, Gnal, Chrm1, Chrna5, Chrna10, Ppp1r1a, Adcy7, Itpr2, Hras,
Ap2s1

Identifier: PW:0000274
Parent terms: is a neuron-to-neuron signaling pathways
Child terms with annotated genes: dopamine signaling pathway (41); excitatory synaptic transmission pathway (189); Inhibitory synaptic transmission pathway (3); epinephrine signaling pathway (8); acetylcholine signaling pathway (40); serotonin signaling pathway (12); synaptic vesicle cycle pathway (23)
